# mRNA 5'-splice site recognition

Organism: Homo sapiens
Source: miEAA, miRPathDB GO Biological process mature

microRNAs (1):
hsa-miR-155-5p
